Organism: Homo sapiens
Source: Harmonizome dataset GO Biological Process Annotations
Set type: biological process
Association: gene-biological process associations from curated gene annotations
Measurement: association by literature curation

Genes (13):
- ACOD1 (aconitate decarboxylase 1)
- AIM2 (absent in melanoma 2)
- DDX41 (DEAD-box helicase 41)
- GBP2 (guanylate binding protein 2)
- HTRA2 (HtrA serine peptidase 2)
- IFNB1 (interferon beta 1)
- IRF1 (interferon regulatory factor 1)
- NDUFA13 (NADH:ubiquinone oxidoreductase subunit A13)
- PNPT1 (polyribonucleotide nucleotidyltransferase 1)
- STAT1 (signal transducer and activator of transcription 1)
- STING1 (stimulator of interferon response cGAMP interactor 1)
- TLR3 (toll like receptor 3)
- TREX1 (three prime repair exonuclease 1)

Set: cellular response to interferon-beta
Any process that results in a change in state or activity of a cell (in terms of movement, secretion, enzyme production, gene expression, etc.) as a result of an interferon-beta stimulus. Interferon-beta is a type I interferon. (Gene Ontology, GO_0035458)
Link: http://amigo.geneontology.org/amigo/term/GO:0035458
